proteoglycan biosynthetic process (GO:0030166)
Drosophila melanogaster, FlyEnrichr library GO Biological Process GeneRIF Predicted zscore

Set type: genes predicted for the term from their co-expression with genes already linked to it

Genes (108):
Egfr sano emc ihog beta-Spec Ptp10D vn eyg Pcf11 tnc Fas3 eya bowl sinu TBPH Tollo grh noc pyd en stan Dys Sema2b so ds
fra drl Dad Gli PlexB knk hh fj mthl5 vari mirr ed Inx3 tara ft 18w heph sdk Ser EcR CtBP fng Tnks Wnt5 ab
AdamTS-A trn klar wnd gukh shf shg Dll dally Cad96Ca Dg ec crb B-H1 Cad99C mth Dlish N kkv br tkv fw Toll-7 qsm wg
sd uif hbs Psi dlp Cip4 ci Inx2 unc-5 pain rhea psq wit Cirl sas Nrx-IV zip rols DCP2 kug rst Eph AGO1 nkd kel
ogre Nrg PlexA fz2 esn Src42A pk Act5C
